microRNA set: positive regulation of calcium ion transport
Species: Mus musculus
Database: miEAA, miRPathDB GO Biological process mature

microRNAs (3):
mmu-miR-151-5p, mmu-miR-16-5p, mmu-miR-1912-3p
